# Phthalic Acids

Organism: Homo sapiens
Source: Harmonizome dataset CTD Gene-Chemical Interactions
Set type: chemical
Association: gene-chemical associations by manual literature curation
Measurement: association by literature curation

Genes (8):
- ESR1 (estrogen receptor 1)
- LHB (luteinizing hormone subunit beta)
- GJA1 (gap junction protein alpha 1)
- CRP (C-reactive protein)
- AR (androgen receptor)
- NOS2 (nitric oxide synthase 2)
- ABCB1 (ATP binding cassette subfamily B member 1)
- CAT (catalase)

Link: http://ctdbase.org/detail.go?type=chem&acc=D010795
